# stress-activated protein kinase signaling cascade

Organism: Gallus gallus
Source: Gene Ontology annotations
Aspect: biological process
Evidence codes: IEA electronic annotation

The series of molecular signals in which a stress-activated protein kinase (SAPK) cascade relays a signal.

Genes annotated directly (3):
- MAPK14 (mitogen-activated protein kinase 14): involved in, IEA
- USP25 (ubiquitin specific peptidase 25): involved in, IEA
- MAPK11 (mitogen-activated protein kinase 11): involved in, IEA

Further genes annotated to more specific terms (5):
- MAP3K13 (mitogen-activated protein kinase kinase kinase 13)
- MAP3K20 (mitogen-activated protein kinase kinase kinase 20)
- MAP3K5 (mitogen-activated protein kinase kinase kinase 5)
- MAPK13 (mitogen-activated protein kinase 13)
- MAPK3 (mitogen-activated protein kinase 3)

Identifier: GO:0031098
Synonyms: SAPK signaling pathway; SAPK signalling pathway; stress-activated protein kinase signaling pathway; stress-activated protein kinase signalling pathway
Parent terms: is a cellular response to stress; is a intracellular signal transduction
Child terms with annotated genes: stress-activated MAPK cascade (7)
